# cytoskeletal protein-membrane anchor activity

Organism: Rattus norvegicus
Source: Gene Ontology annotations
Aspect: molecular function
Evidence codes: IBA biological aspect of ancestor; ISO sequence orthology; ISS sequence or structural similarity

The binding activity of a molecule that brings together a cytoskeletal protein or protein complex and a plasma membrane lipid or membrane-associated protein, in order to maintain the localization of the cytoskeleton at a specific cortical membrane location.

Genes annotated directly (6):
- Actr1a (actin related protein 1A): contributes to, IBA
- Ank3 (ankyrin 3): enables, ISS; ISO
- Dctn2 (dynactin subunit 2): contributes to, IBA
- Hip1r (huntingtin interacting protein 1 related): enables, IBA
- Jup (junction plakoglobin): enables, ISO
- Palm (paralemmin): enables, ISO

Identifier: GO:0106006
Synonyms: cytoskeletal protein to membrane recruiting activity
Parent terms: is a cytoskeletal adaptor activity; is a protein-membrane adaptor activity
